Regulation of TP53 Activity through Acetylation
Homo sapiens, Harmonizome dataset Reactome Pathways 2024

Link: https://reactome.org/PathwayBrowser/#/R-HSA-6804758
Set type: pathway
Association: protein-pathway associations from curated pathways
Measurement: association by literature curation

Genes (30):
PIP4P1, EP300, KAT6A, PIN1, GATAD2A, BRPF1, ING2, BRPF3, HDAC1, ING5, PIP4K2B, PIP4K2C, TP53, BRD1, MBD3, MAP2K6, GATAD2B, MEAF6, CHD4, RBBP4, BRD7, AKT3, PIP4K2A, AKT2, AKT1,
RBBP7, HDAC2, PML, CHD3, MTA2
